Organism: Homo sapiens
Source: Alliance of Genome Resources disease annotations
Evidence codes: IAGP association of genotype and phenotype

Associated genes (1):
- CAD (carbamoyl-phosphate synthetase 2, aspartate transcarbamylase, and dihydroorotase): implicated, IAGP

Disease: developmental and epileptic encephalopathy 50
A developmental and epileptic encephalopathy characterized by delayed psychomotor development, early-onset seizures, severe developmental regression, and normocytic anemia that has material basis in homozygous or compound heterozygous mutation in the CAD gene on chromosome 2p23.
Identifier: DOID:0080419
Synonyms: carbohydrate deficient glycoprotein syndrome type Iz; CDG1Z; CDG-Iz; CDG syndrome type Iz; congenital disorder of glycosylation type 1Z; congenital disorder of glycosylation type Iz
Parent terms: is a early infantile epileptic encephalopathy; is a autosomal recessive disease; is a developmental and epileptic encephalopathy; is a congenital disorder of glycosylation
